Relations of Homo sapiens HSPA9 in curated interaction databases, through Pathway Commons

HSPA9 interacts with AAR2 (BioGRID) [PMID 28515276]; AARS2 (BioGRID) [PMID 34079125]; ABHD14A (BioGRID) [PMID 22863883]; ACAD9 (BioGRID) [PMID 33957083]; ACADVL (HPRD) [PMID 16212417]; ACO2 (BioGRID) [PMID 27684187]; ACOT1 (BioGRID) [PMID 33957083]; ACTB (BioGRID/HPRD) [PMID 16212417, 31536960]; ACTG1 (HPRD) [PMID 16212417]; ACTG2 (HPRD) [PMID 16212417]; ACTN4 (HPRD) [PMID 16212417]; ACVR1B (BioGRID) [PMID 36736316]; ADARB1 (BioGRID) [PMID 32433965]; ADAT3 (BioGRID) [PMID 33961781]; ADRB2 (BioGRID) [PMID 23798571]; ADRM1 (BioGRID) [PMID 35831314]; AFG3L2 (BioGRID) [PMID 33957083]; AGO2 (IntAct) [PMID 17932509]; AGO3 (IntAct/BioGRID) [PMID 19167051]; AHCY (IntAct) [PMID 28877994]; AHNAK (BioGRID) [PMID 26344197, 33961781, 35831314]; AIFM1 (BioGRID) [PMID 27218139, 34079125]; AIMP1 (BioGRID) [PMID 35831314]; AIMP2 (BioGRID) [PMID 31792442, 35546148]; AIP (BioGRID) [PMID 22863883].
HSPA9 interacts with AKT1 (IntAct/BioGRID) [PMID 20856200, 31980649]; ALB (HPRD) [PMID 16212417]; ALKBH3 (BioGRID) [PMID 25944111]; ALYREF (BioGRID) [PMID 26344197]; ANKRD55 (BioGRID) [PMID 31620119]; ANP32B (HPRD) [PMID 16212417]; AP2M1 (BioGRID) [PMID 19380743]; APP (BioGRID) [PMID 21832049]; AQP12B (BioGRID) [PMID 33961781]; AR (BioGRID) [PMID 32814769]; ARAF (BioGRID) [PMID 29777862]; ARGLU1 (IntAct/BioGRID) [PMID 30021884]; ARHGAP18 (BioGRID) [PMID 35271311]; ARHGAP24 (BioGRID) [PMID 36168627]; ARIH2 (BioGRID) [PMID 31253590]; ARMC5 (BioGRID) [PMID 35687106]; ARRB1 (IntAct/BioGRID) [PMID 17620599]; ASS1 (BioGRID) [PMID 22863883]; ASTN1 (IntAct/BioGRID) [PMID 30021884]; ASXL1 (BioGRID) [PMID 36180891]; ASXL2 (BioGRID) [PMID 36180891]; ASXL3 (BioGRID) [PMID 36180891]; ATF1 (BioGRID) [PMID 25192599]; ATG16L1 (BioGRID) [PMID 30196744]; ATG3 (BioGRID) [PMID 22863883].
HSPA9 interacts with ATP1A1 (BioGRID) [PMID 35681168]; ATP5F1A (IntAct/BioGRID) [PMID 24983503, 31536960]; ATP5F1B (IntAct/BioGRID) [PMID 24983503, 28892042, 31536960]; ATP5PO (BioGRID) [PMID 31536960]; ATXN3 (BioGRID) [PMID 30455355]; AURKA (BioGRID) [PMID 23443559]; AURKB (BioGRID) [PMID 23443559, 36736316]; BAG1 (BioGRID) [PMID 34428256]; BAP1 (BioGRID) [PMID 20805357, 34591877, 35446349]; BCAP31 (BioGRID) [PMID 31536960]; BCL2 (IntAct) [PMID 21139567]; BECN1 (IntAct) [PMID 21139567]; BICD1 (BioGRID) [PMID 28718761]; BIRC3 (BioGRID) [PMID 30948266]; BLK (IntAct/BioGRID) [PMID 31980649]; BMI1 (IntAct) [PMID 34316702]; BRAF (IntAct/BioGRID) [PMID 17979178, 27684187, 31980649]; BRCA1 (BioGRID) [PMID 26831064]; BRD4 (BioGRID) [PMID 31239290]; BRD7 (BioGRID) [PMID 30940648]; BTF3 (BioGRID) [PMID 33644029]; BTRC (BioGRID) [PMID 36199071]; BZW2 (BioGRID) [PMID 22863883]; C17orf49 (BioGRID) [PMID 20850016]; C1QBP (IntAct/BioGRID/HPRD) [PMID 16212417, 22904065, 28892042].
HSPA9 interacts with C2orf68 (IntAct/BioGRID) [PMID 28514442]; C9orf78 (BioGRID) [PMID 35241646]; CACYBP (BioGRID) [PMID 35831314]; CALR (IntAct) [PMID 21139567]; CAND1 (IntAct/BioGRID) [PMID 21145461]; CANX (IntAct) [PMID 22045338]; CAP1 (BioGRID) [PMID 35831314]; CAPN1 (BioGRID) [PMID 22863883]; CAPZB (BioGRID) [PMID 35271311]; CAST (BioGRID) [PMID 35831314]; CBL (BioGRID) [PMID 19380743]; CBX3 (BioGRID) [PMID 35831314]; CCDC8 (BioGRID) [PMID 24711643]; CCDC9 (BioGRID) [PMID 33961781]; CCND1 (BioGRID) [PMID 21654808]; CCNF (BioGRID) [PMID 36114006]; CCNL2 (BioGRID) [PMID 33961781]; CCP110 (IntAct) [PMID 35709258]; CCT8 (BioGRID) [PMID 35831314]; CDC20 (BioGRID) [PMID 23443559]; CDC73 (BioGRID) [PMID 27462432]; CDH1 (BioGRID/HPRD) [PMID 16212417]; CDK2 (BioGRID) [PMID 21319273]; CDK5RAP2 (IntAct) [PMID 35709258]; CDK7 (BioGRID) [PMID 36042349].
HSPA9 interacts with CDK9 (BioGRID) [PMID 27684187]; CDKN1A (BioGRID) [PMID 23443559]; CDKN2A (IntAct/BioGRID) [PMID 17955473, 19049976]; CDKN3 (IntAct/BioGRID) [PMID 30021884]; CEP135 (IntAct) [PMID 35709258]; CEP164 (IntAct/BioGRID) [PMID 30021884]; CEP170 (IntAct) [PMID 35709258]; CEP192 (IntAct) [PMID 35709258]; CEP250 (BioGRID) [PMID 23443559]; CEP57 (BioGRID) [PMID 23443559]; CEP63 (IntAct) [PMID 35709258]; CEP76 (BioGRID) [PMID 23443559]; CFL1 (BioGRID) [PMID 26344197]; CFTR (IntAct/BioGRID) [PMID 17110338, 26618866, 29924966, 36012204]; CHD3 (BioGRID) [PMID 28977666]; CHD4 (BioGRID) [PMID 28977666, 35831314]; CHMP4C (BioGRID) [PMID 31586073]; CHUK (IntAct) [PMID 14743216]; CIC (BioGRID) [PMID 29844126]; CKAP5 (IntAct/BioGRID) [PMID 28514442]; CLPP (BioGRID) [PMID 32628020]; CLPX (BioGRID) [PMID 33957083]; CLTA (BioGRID) [PMID 35271311]; CLUH (BioGRID) [PMID 33957083]; CNBP (BioGRID) [PMID 22863883].
HSPA9 interacts with COLEC10 (HPRD) [PMID 16236267]; COPS5 (IntAct/BioGRID) [PMID 21145461]; COPS6 (IntAct/BioGRID) [PMID 21145461]; COPZ2 (BioGRID) [PMID 33961781]; COX5A (BioGRID) [PMID 31536960]; COX8A (BioGRID) [PMID 34079125]; CPEB4 (BioGRID) [PMID 26546435]; CPNE3 (BioGRID) [PMID 26344197]; CPS1 (BioGRID) [PMID 22939629]; CREM (BioGRID) [PMID 35227662]; CRK (IntAct/BioGRID) [PMID 19380743, 31980649]; CRY1 (IntAct) [PMID 23133559]; CRYL1 (BioGRID) [PMID 27684187]; CS (BioGRID) [PMID 34079125]; CSK (IntAct/BioGRID) [PMID 31980649]; CSNK2A2 (BioGRID) [PMID 35271311]; CTNNA1 (HPRD) [PMID 16212417]; CTNNB1 (BioGRID/HPRD) [PMID 16212417, 27684187]; CTPS1 (BioGRID) [PMID 35831314]; CTTN (IntAct/BioGRID) [PMID 28877994, 35831314]; CUL1 (IntAct/BioGRID) [PMID 21145461]; CUL2 (IntAct/BioGRID) [PMID 21145461, 35831314]; CUL3 (IntAct/BioGRID) [PMID 21145461, 35563538, 35831314]; CUL4A (IntAct/BioGRID) [PMID 21145461]; CUL4B (IntAct/BioGRID) [PMID 21145461, 26496610, 28225217].
HSPA9 interacts with CUL5 (IntAct/BioGRID) [PMID 21145461]; CUL7 (BioGRID) [PMID 24711643]; CYB5R3 (BioGRID) [PMID 31536960]; CYLD (BioGRID) [PMID 27591049]; DAP3 (BioGRID) [PMID 33957083]; DCUN1D1 (IntAct/BioGRID) [PMID 21145461]; DDB1 (BioGRID) [PMID 35831314]; DDRGK1 (BioGRID) [PMID 32807901]; DDX28 (IntAct) [PMID 28892042]; DDX3X (BioGRID) [PMID 34445801]; DDX6 (BioGRID) [PMID 35831314]; DENND2D (IntAct/BioGRID) [PMID 26186194, 28514442, 33961781]; DHX15 (BioGRID) [PMID 35831314]; DICER1 (IntAct) [PMID 21858095]; DIRAS2 (BioGRID) [PMID 35173535]; DLAT (IntAct/BioGRID) [PMID 28892042, 33957083]; DLD (IntAct) [PMID 28892042]; DLST (IntAct/BioGRID) [PMID 28892042, 33957083]; DNAJA1 (BioGRID) [PMID 22939629, 26344197]; DNAJA2 (BioGRID) [PMID 26344197]; DNAJA3 (BioGRID) [PMID 22544056, 26344197, 33957083]; DNAJA4 (BioGRID) [PMID 26344197]; DNAJB1 (BioGRID) [PMID 26344197]; DNAJB12 (BioGRID) [PMID 26344197, 33957083]; DNAJB14 (BioGRID) [PMID 26344197].
HSPA9 interacts with DNAJB2 (BioGRID) [PMID 33957083]; DNAJB3 (BioGRID) [PMID 33957083]; DNAJB4 (BioGRID) [PMID 26344197]; DNAJB6 (BioGRID) [PMID 33957083, 35271311]; DNAJB8 (BioGRID) [PMID 33957083]; DNAJC1 (BioGRID) [PMID 26344197]; DNAJC13 (IntAct/BioGRID) [PMID 28514442, 33961781]; DNAJC15 (IntAct) [PMID 23263864]; DNAJC17 (BioGRID) [PMID 26344197]; DNAJC19 (IntAct/BioGRID) [PMID 20053669, 22544056, 23263864]; DNAJC3 (BioGRID) [PMID 26344197]; DNAJC30 (BioGRID) [PMID 33957083]; DNAJC4 (BioGRID) [PMID 33957083]; DNAJC8 (BioGRID) [PMID 26344197]; DNAJC9 (BioGRID) [PMID 26344197]; DNLZ (IntAct/BioGRID) [PMID 22162012, 28514442, 33961781]; DNM1L (IntAct) [PMID 30914652]; DSP (BioGRID) [PMID 35831314]; DTNA (BioGRID) [PMID 20111909]; DUSP6 (IntAct/BioGRID) [PMID 31980649]; DUT (BioGRID) [PMID 26344197]; DVL2 (BioGRID) [PMID 34299191]; E2F3 (IntAct) [PMID 22157815]; ECHS1 (BioGRID) [PMID 22863883]; EED (BioGRID) [PMID 24457600].
HSPA9 interacts with EEF1A1 (BioGRID) [PMID 26344197, 31536960, 35831314]; EEF2 (BioGRID) [PMID 35831314]; EFTUD2 (BioGRID) [PMID 28515276]; EGFR (IntAct/BioGRID) [PMID 15657067, 20029029, 24189400, 28065597, 31980649]; EIF3H (BioGRID) [PMID 32269044]; EIF4A3 (BioGRID) [PMID 23084401]; EIF4E (BioGRID) [PMID 22863883, 35831314]; EIF5 (BioGRID) [PMID 22863883]; EIF6 (BioGRID) [PMID 22863883]; ELAC2 (BioGRID) [PMID 33957083]; ELK1 (IntAct/BioGRID) [PMID 31980649]; ENO1 (BioGRID) [PMID 22658674]; EP300 (BioGRID) [PMID 33742100]; EPRS1 (BioGRID) [PMID 35831314]; EPS15 (BioGRID) [PMID 19380743]; ERAL1 (IntAct/BioGRID) [PMID 28892042, 33957083]; ERBB2 (IntAct/BioGRID) [PMID 31980649]; ERCC6 (BioGRID) [PMID 31722399]; ESR1 (IntAct/BioGRID) [PMID 21182205, 27483141]; ESRRB (BioGRID) [PMID 24189400]; ETFA (BioGRID) [PMID 33957083]; ETFB (BioGRID) [PMID 33957083]; EZH2 (BioGRID) [PMID 36517590]; FAF1 (BioGRID) [PMID 28443643]; FAM167A (IntAct/BioGRID) [PMID 28514442].
HSPA9 interacts with FANCD2 (BioGRID) [PMID 31180492]; FASN (BioGRID) [PMID 35831314]; FASTKD2 (IntAct) [PMID 28892042]; FASTKD3 (IntAct) [PMID 20869947]; FBP1 (BioGRID) [PMID 32041737]; FBXO25 (BioGRID) [PMID 20473970]; FBXO33 (IntAct) [PMID 16797541]; FBXO43 (BioGRID) [PMID 34645483]; FBXO6 (BioGRID) [PMID 22268729]; FBXO7 (BioGRID) [PMID 27503909]; FERMT2 (BioGRID) [PMID 22863883]; FGD5 (BioGRID) [PMID 33762435]; FGF1 (BioGRID/HPRD) [PMID 10510314]; FGF11 (BioGRID) [PMID 28027390]; FHIP2B (IntAct/BioGRID) [PMID 34882091]; FKBP4 (BioGRID) [PMID 35831314]; FLNB (BioGRID) [PMID 35831314]; FLOT1 (IntAct) [PMID 24983503]; FLOT2 (IntAct) [PMID 24983503]; FN1 (BioGRID) [PMID 19738201]; FOLR1 (BioGRID) [PMID 34185411]; FOXD4 (BioGRID) [PMID 33961781]; FOXO1 (BioGRID) [PMID 36964488]; FOXRED1 (BioGRID) [PMID 25678554]; FUNDC1 (BioGRID) [PMID 30591555].
HSPA9 interacts with FUS (BioGRID) [PMID 25192599]; FZR1 (BioGRID) [PMID 33306668]; G3BP1 (BioGRID) [PMID 26344197, 26777405]; G6PD (BioGRID) [PMID 26344197]; GAA (BioGRID) [PMID 26344197]; GABARAP (IntAct) [PMID 20562859]; GABARAPL1 (IntAct) [PMID 20562859]; GABARAPL2 (IntAct) [PMID 20562859]; GAN (BioGRID) [PMID 26460568]; GAPDH (BioGRID) [PMID 22863883, 35831314]; GAPVD1 (BioGRID) [PMID 35831314]; GARS1 (BioGRID) [PMID 35831314]; GATA4 (BioGRID) [PMID 35182466]; GINS3 (BioGRID) [PMID 22863883]; GJA1 (BioGRID) [PMID 35391932]; GLDC (BioGRID) [PMID 34244482]; GLS (BioGRID) [PMID 33957083]; GNB1 (BioGRID) [PMID 35831314]; GOLGA3 (BioGRID) [PMID 35831314]; GPBAR1 (IntAct) [PMID 31978385]; GPC1 (BioGRID) [PMID 27576135]; GPN1 (BioGRID) [PMID 17643375]; GPRC5A (BioGRID) [PMID 22939629]; GPX7 (BioGRID) [PMID 23123197]; GRB10 (IntAct/BioGRID) [PMID 31980649].
HSPA9 interacts with GRB2 (IntAct/BioGRID) [PMID 19380743, 31980649]; GREB1 (IntAct/BioGRID) [PMID 30021884]; GRHL1 (IntAct) [PMID 35013237]; GRN (IntAct) [PMID 26370502]; GRPEL1 (IntAct/BioGRID) [PMID 23263864, 26344197, 28514442, 30021884, 33957083, 33961781 and 1 more]; GRPEL2 (BioGRID) [PMID 35831314]; GRSF1 (BioGRID) [PMID 23473034]; GSK3B (BioGRID) [PMID 30711629]; GSTM3 (BioGRID) [PMID 35831314]; GTF2A1 (BioGRID) [PMID 17643375]; H2AX (IntAct/BioGRID) [PMID 20000738]; H4C1 (BioGRID) [PMID 30804502]; H4C11 (BioGRID) [PMID 30804502]; H4C12 (BioGRID) [PMID 30804502]; H4C13 (BioGRID) [PMID 30804502]; H4C14 (BioGRID) [PMID 30804502]; H4C15 (BioGRID) [PMID 30804502]; H4C16 (BioGRID) [PMID 30804502]; H4C2 (BioGRID) [PMID 30804502]; H4C3 (BioGRID) [PMID 30804502]; H4C4 (BioGRID) [PMID 30804502]; H4C5 (BioGRID) [PMID 30804502]; H4C6 (BioGRID) [PMID 30804502]; H4C8 (BioGRID) [PMID 30804502]; H4C9 (BioGRID) [PMID 30804502].
HSPA9 interacts with HADHA (IntAct/BioGRID) [PMID 28892042, 31536960]; HADHB (BioGRID) [PMID 31536960]; HAUS2 (BioGRID) [PMID 23443559]; HAX1 (BioGRID) [PMID 20171186]; HCFC1 (BioGRID) [PMID 35831314]; HCK (IntAct/BioGRID) [PMID 31980649]; HDAC5 (BioGRID) [PMID 21081666]; HDAC6 (BioGRID) [PMID 26643866, 35676659]; HDGF (BioGRID) [PMID 21907836]; HEATR4 (IntAct/BioGRID) [PMID 30021884]; HEXB (BioGRID) [PMID 35831314]; HEXIM1 (BioGRID) [PMID 29845934]; HINT2 (BioGRID) [PMID 32877691]; HMGB1 (BioGRID) [PMID 36585612]; HNRNPA1 (BioGRID) [PMID 17643375]; HNRNPD (BioGRID) [PMID 26344197]; HNRNPF (BioGRID) [PMID 35831314]; HNRNPL (BioGRID) [PMID 26344197, 35831314]; HNRNPM (BioGRID) [PMID 35831314]; HNRNPU (BioGRID) [PMID 26344197]; HS3ST3B1 (BioGRID) [PMID 33961781]; HSCB (IntAct/BioGRID) [PMID 24606901, 28380382]; HSD17B10 (BioGRID) [PMID 26344197]; HSF1 (BioGRID) [PMID 36339263]; HSP90AA1 (BioGRID/HPRD) [PMID 16212417, 19875381].
HSPA9 interacts with HSP90B1 (HPRD) [PMID 12470827]; HSPA1A (BioGRID/HPRD) [PMID 16212417, 17184779, 32687490, 35831314]; HSPA1B (BioGRID/HPRD) [PMID 16212417, 17184779, 32687490, 35831314]; HSPA2 (BioGRID) [PMID 26344197]; HSPA4 (BioGRID) [PMID 26344197]; HSPA4L (BioGRID) [PMID 26344197]; HSPA5 (IntAct/BioGRID/HPRD) [PMID 16212417, 17184779, 28892042, 31536960, 35831314, 36042349]; HSPA6 (BioGRID) [PMID 35831314]; HSPA7 (BioGRID) [PMID 32687490, 35831314]; HSPA8 (BioGRID) [PMID 25864199, 26344197, 27684187, 32687490, 35831314]; HSPB1 (BioGRID/HPRD) [PMID 17184779, 26344197, 35831314]; HSPBP1 (BioGRID/HPRD) [PMID 19659607]; HSPD1 (IntAct/BioGRID/HPRD) [PMID 16212417, 22939629, 24983503, 28892042, 30021884, 30107089 and 1 more]; HSPE1 (BioGRID) [PMID 22939629]; HSPH1 (BioGRID) [PMID 26344197]; HULC (BioGRID) [PMID 32572027]; HYI (BioGRID) [PMID 26344197]; HYPK (BioGRID) [PMID 27067261]; IARS1 (BioGRID) [PMID 35831314]; IARS2 (BioGRID) [PMID 33957083]; ICAM1 (BioGRID) [PMID 31536960]; ID2 (BioGRID) [PMID 26735018]; IFI16 (BioGRID) [PMID 31665637]; IKBKB (IntAct) [PMID 14743216]; IKBKE (IntAct) [PMID 14743216].
HSPA9 interacts with IKBKG (IntAct) [PMID 14743216]; IKZF1 (BioGRID) [PMID 35583604]; IKZF3 (BioGRID) [PMID 35583604]; ILF3 (BioGRID) [PMID 35831314]; IMMP2L (IntAct/BioGRID) [PMID 31617661]; INPPL1 (BioGRID) [PMID 19380743]; INS (BioGRID) [PMID 32457219]; INSIG1 (BioGRID) [PMID 32322062]; INSIG2 (BioGRID) [PMID 32322062]; IQCB1 (IntAct/BioGRID) [PMID 21565611]; ISCU (IntAct) [PMID 24606901]; ITPA (BioGRID) [PMID 26344197]; ITPR1 (IntAct) [PMID 24947355]; ITPR3 (BioGRID) [PMID 31767755]; JUN (IntAct) [PMID 25609649]; KARS1 (BioGRID) [PMID 35831314]; KAT6A (BioGRID) [PMID 36180891]; KBTBD4 (BioGRID) [PMID 33417871]; KCNJ2 (BioGRID) [PMID 29549164]; KCTD15 (BioGRID) [PMID 29665387]; KHDRBS1 (BioGRID) [PMID 35831314]; KIAA1191 (IntAct/BioGRID) [PMID 28514442, 33961781]; KIAA1549 (BioGRID) [PMID 17979178, 27684187, 31980649]; KIF1C (IntAct) [PMID 36931259]; KISS1 (BioGRID) [PMID 33961781].
HSPA9 interacts with KLRG2 (BioGRID) [PMID 33961781]; KRAS (BioGRID) [PMID 27684187]; KRT1 (HPRD) [PMID 16212417]; KRT18 (HPRD) [PMID 16212417]; KRT8 (HPRD) [PMID 16212417]; KRT9 (HPRD) [PMID 16212417]; LAMTOR5 (IntAct/BioGRID) [PMID 23414517]; LARP7 (BioGRID) [PMID 29845934]; LARS1 (BioGRID) [PMID 35831314]; LCK (IntAct/BioGRID) [PMID 31980649]; LCOR (IntAct) [PMID 35914814]; LDHA (BioGRID) [PMID 26344197]; LDHB (BioGRID) [PMID 26344197]; LETM1 (BioGRID) [PMID 33957083]; LGALS9 (BioGRID) [PMID 31995728]; LIME1 (BioGRID) [PMID 33961781]; LINC01554 (BioGRID) [PMID 30809309]; LMNA (HPRD) [PMID 16212417]; LRFN4 (IntAct) [PMID 22677168]; LRPPRC (IntAct/BioGRID) [PMID 28892042, 33957083]; LRRC36 (IntAct/BioGRID) [PMID 28514442]; LRRK2 (IntAct/BioGRID) [PMID 17400507, 31046837]; LSM8 (BioGRID) [PMID 21988832]; LYN (BioGRID) [PMID 36736316]; LYRM4 (BioGRID) [PMID 35831314].
HSPA9 interacts with LYRM7 (IntAct/BioGRID) [PMID 28380382]; MAGOH (BioGRID) [PMID 23084401]; MALSU1 (IntAct) [PMID 28892042]; MAP1LC3A (IntAct) [PMID 20562859]; MAP1LC3B (IntAct/BioGRID) [PMID 20562859, 33545068]; MAP1LC3C (BioGRID) [PMID 35366418]; MAP2K2 (IntAct/BioGRID) [PMID 31980649]; MAP2K3 (IntAct/BioGRID) [PMID 31980649]; MAP3K1 (IntAct) [PMID 14743216]; MAP3K14 (IntAct) [PMID 14743216]; MAP3K3 (IntAct) [PMID 14743216]; MAP3K7 (IntAct) [PMID 14743216]; MAP3K8 (IntAct) [PMID 14743216]; MAP4 (BioGRID) [PMID 35831314]; MAPT (IntAct) [PMID 26269332, 35063084]; MARS1 (BioGRID) [PMID 35831314]; MAT2A (BioGRID) [PMID 35831314]; MATK (BioGRID) [PMID 19299420]; MAVS (IntAct/BioGRID) [PMID 28514442, 33961781]; MAX (BIND) [PMID 12808131]; MCAT (IntAct) [PMID 28892042]; MCL1 (IntAct) [PMID 21139567]; MCM2 (BioGRID) [PMID 25963833]; MCM5 (BioGRID) [PMID 25963833]; MCUR1 (BioGRID) [PMID 32877691].
HSPA9 interacts with MED19 (IntAct) [PMID 15175163]; MED9 (IntAct/BioGRID) [PMID 15175163, 27684187]; MEPCE (BioGRID) [PMID 29845934]; METTL14 (IntAct/BioGRID) [PMID 29507755]; METTL21A (BioGRID) [PMID 23349634]; METTL3 (IntAct/BioGRID) [PMID 29507755]; MGST3 (IntAct) [PMID 29568061]; MICOS10 (BioGRID) [PMID 22114354]; MIEF1 (IntAct) [PMID 28892042]; MINDY4 (BioGRID) [PMID 29795372]; MIX23 (BioGRID) [PMID 26344197]; MLLT6 (BioGRID) [PMID 33961781]; MOV10 (BioGRID) [PMID 22658674]; MRM1 (BioGRID) [PMID 29568061, 33961781]; MRM3 (IntAct) [PMID 28892042]; MRPL44 (BioGRID) [PMID 33957083]; MRPL58 (IntAct/BioGRID) [PMID 20186120]; MRPS31 (BioGRID) [PMID 33957083]; MRPS35 (BioGRID) [PMID 33957083]; MRPS7 (BioGRID) [PMID 33957083]; MRPS9 (BioGRID) [PMID 33957083]; MRRF (BioGRID) [PMID 32877691]; MSN (BioGRID) [PMID 35831314]; MTERF3 (IntAct) [PMID 28892042]; MTERF4 (IntAct) [PMID 28892042].
HSPA9 interacts with MTF1 (BioGRID) [PMID 28416769]; MTG2 (IntAct/BioGRID) [PMID 28892042, 32877691]; MTIF2 (BioGRID) [PMID 32877691]; MTNAP1 (BioGRID) [PMID 33957083]; MTRF1L (BioGRID) [PMID 32877691]; MTSS2 (BioGRID) [PMID 33961781]; MVD (BioGRID/HPRD) [PMID 12646231]; MYC (BIND/BioGRID) [PMID 12808131, 29467282, 35013218, 36424410]; MYCN (BioGRID) [PMID 35013218]; MYH9 (BioGRID) [PMID 35831314]; MYL12A (BioGRID) [PMID 35831314]; NAA40 (BioGRID) [PMID 33916271]; NANOG (BioGRID) [PMID 26687479]; NAPA (IntAct) [PMID 28877994]; NAPG (IntAct) [PMID 28877994]; NBDY (IntAct) [PMID 27918561]; NCBP1 (BioGRID) [PMID 35831314]; NCL (BioGRID) [PMID 35831314]; NDUFA12 (BioGRID) [PMID 33957083]; NDUFA2 (BioGRID) [PMID 33957083]; NDUFA5 (BioGRID) [PMID 33957083]; NDUFA9 (BioGRID) [PMID 33957083]; NDUFAB1 (IntAct) [PMID 28892042]; NDUFS1 (BioGRID) [PMID 33957083]; NDUFS2 (BioGRID) [PMID 33957083].
HSPA9 interacts with NDUFS3 (BioGRID) [PMID 33957083]; NDUFS6 (BioGRID) [PMID 33957083]; NDUFS7 (BioGRID) [PMID 33957083]; NDUFS8 (BioGRID) [PMID 22939629, 33957083]; NDUFV1 (BioGRID) [PMID 33957083]; NDUFV2 (BioGRID) [PMID 33957083]; NDUFV3 (BioGRID) [PMID 33957083]; NEDD1 (BioGRID) [PMID 23443559]; NEDD8 (IntAct/BioGRID) [PMID 21145461, 34642328]; NEK2 (BioGRID) [PMID 29863498]; NEK4 (IntAct/BioGRID) [PMID 25798074]; NELFB (IntAct/BioGRID) [PMID 20195357]; NF2 (BioGRID) [PMID 26549023]; NFATC1 (BioGRID) [PMID 27637333]; NFATC2 (BioGRID) [PMID 27637333]; NFKB1 (IntAct/BioGRID) [PMID 25609649, 35831314]; NFKB2 (IntAct) [PMID 14743216]; NFKBIA (IntAct) [PMID 14743216]; NFKBIB (IntAct) [PMID 14743216]; NFKBIE (IntAct) [PMID 14743216]; NFX1 (BioGRID) [PMID 31059266]; NGB (BioGRID) [PMID 31405213]; NHSL2 (IntAct/BioGRID) [PMID 28514442, 33961781]; NIPSNAP2 (HPRD) [PMID 16212417]; NME1 (IntAct/BioGRID) [PMID 31980649].
HSPA9 interacts with NME4 (BioGRID) [PMID 33957083]; NOA1 (IntAct) [PMID 28892042]; NOS2 (BioGRID) [PMID 23438482]; NPM1 (BioGRID) [PMID 22022577, 35831314]; NR2C2 (BioGRID) [PMID 30463901]; NR3C1 (BioGRID) [PMID 35124280]; NR4A1 (BioGRID) [PMID 33087562]; NSUN4 (IntAct) [PMID 28892042]; NTRK1 (BioGRID) [PMID 25921289]; NUDCD2 (BioGRID) [PMID 32665550]; NUP35 (BioGRID) [PMID 32344865]; NXF1 (BioGRID) [PMID 22658674]; OBSL1 (BioGRID) [PMID 24711643]; ODAD4 (IntAct/BioGRID) [PMID 28514442, 33961781]; ODF2 (IntAct) [PMID 35709258]; OGDH (IntAct/BioGRID) [PMID 28892042, 33957083]; OGT (BioGRID) [PMID 32994395]; OPTN (IntAct) [PMID 20195357]; OSGEP (BioGRID) [PMID 22863883]; OSMR (IntAct) [PMID 32807793]; OTUB1 (IntAct/BioGRID) [PMID 26752685]; OTUB2 (IntAct/BioGRID) [PMID 30021884]; OVOL2 (BioGRID) [PMID 35896951]; PABPC1 (BioGRID) [PMID 35831314]; PABPC4 (BioGRID) [PMID 35831314].
HSPA9 interacts with PAGE4 (BioGRID) [PMID 32698014]; PAM16 (IntAct) [PMID 23263864]; PAN2 (BioGRID) [PMID 23398456]; PARK7 (BioGRID) [PMID 31767755]; PAXX (BioGRID) [PMID 33961781]; PBK (BioGRID) [PMID 35831314]; PCBP1 (BioGRID) [PMID 35831314]; PCDH7 (BioGRID) [PMID 36762613]; PDCD6 (BioGRID) [PMID 26344197]; PDHA1 (IntAct/BioGRID) [PMID 28892042, 33957083, 34079125]; PDHB (IntAct) [PMID 28892042]; PDIA3 (BioGRID) [PMID 35831314]; PDK1 (IntAct) [PMID 28892042]; PDK2 (IntAct) [PMID 28892042]; PDK3 (IntAct) [PMID 28892042]; PDPK1 (IntAct/BioGRID) [PMID 31980649]; PFAS (BioGRID) [PMID 22863883]; PFKL (BioGRID) [PMID 35831314]; PGR (IntAct) [PMID 33846359]; PHB1 (IntAct/BioGRID) [PMID 24983503, 27025967, 31536960]; PHB2 (BioGRID) [PMID 31536960, 34079125]; PHGDH (IntAct/BioGRID) [PMID 28877994, 36147463]; PHKA2 (BioGRID) [PMID 22939629]; PIH1D1 (BioGRID) [PMID 28515276]; PIK3C3 (IntAct) [PMID 24785657].
HSPA9 interacts with PINK1 (BioGRID) [PMID 31300519]; PIP5KL1 (IntAct/BioGRID) [PMID 30021884]; PIPOX (HPRD) [PMID 16212417]; PLEKHA4 (BioGRID) [PMID 31091453]; PLEKHA7 (IntAct) [PMID 28877994]; PLK1 (BioGRID) [PMID 26291670]; PLOD1 (BioGRID) [PMID 35831314]; PML (BioGRID) [PMID 22022577]; PMPCB (BioGRID) [PMID 32877691]; POC5 (IntAct) [PMID 35709258]; POFUT1 (BioGRID) [PMID 26344197]; POLR2C (BioGRID) [PMID 34079125]; POLR2E (HPRD) [PMID 16212417]; POLRMT (IntAct) [PMID 28892042]; POU5F1 (BioGRID) [PMID 26687479]; PPA1 (BioGRID) [PMID 35831314]; PPARG (BioGRID) [PMID 30699358]; PPP1CB (BioGRID) [PMID 35831314]; PPP2R1A (BioGRID) [PMID 35831314]; PPP2R2B (IntAct) [PMID 19156129]; PPP3CB (IntAct/BioGRID) [PMID 26496610]; PRCC (IntAct/BioGRID) [PMID 28514442, 33961781]; PRDM1 (BioGRID) [PMID 26823144]; PRDX3 (BioGRID) [PMID 31536960, 35831314]; PRKACA (BioGRID) [PMID 35831314].
HSPA9 interacts with PRKAR1A (BioGRID) [PMID 35831314]; PRKCI (BioGRID) [PMID 35831314]; PRKCZ (BioGRID) [PMID 29491746]; PRKD2 (BioGRID) [PMID 30652415]; PRKN (BioGRID) [PMID 21640711, 24244333, 32929329, 35256949, 35509820]; PRMT1 (BioGRID) [PMID 34728620]; PRMT8 (BioGRID) [PMID 18320585]; PRPF8 (BioGRID) [PMID 28515276]; PRRC2C (BioGRID) [PMID 35831314]; PSMA3 (BioGRID) [PMID 22079093, 30009671]; PSMA7 (BioGRID) [PMID 35831314]; PSMC1 (BioGRID) [PMID 35831314]; PSMD10 (BioGRID) [PMID 35831314]; PSMD11 (BioGRID) [PMID 35831314]; PSMD12 (BioGRID) [PMID 35831314]; PSMD13 (BioGRID) [PMID 35831314]; PSMD14 (BioGRID) [PMID 35530310]; PSMD6 (BioGRID) [PMID 35831314]; PSMD7 (BioGRID) [PMID 35831314]; PTBP1 (BioGRID) [PMID 26344197]; PTCD1 (IntAct) [PMID 28892042]; PTCD3 (BioGRID) [PMID 33957083]; PTK6 (IntAct/BioGRID) [PMID 31980649]; PTMA (BioGRID) [PMID 30719818]; PTPN11 (BioGRID) [PMID 19299420].
HSPA9 interacts with PTPRF (BioGRID) [PMID 25458010]; PURB (BioGRID) [PMID 35831314]; PXN (IntAct/BioGRID) [PMID 31980649]; PYCR1 (BioGRID) [PMID 33957083, 33961781]; PYCR2 (BioGRID) [PMID 33957083]; QARS1 (BioGRID) [PMID 35831314]; RAB1A (BioGRID) [PMID 31536960]; RAB7A (BioGRID) [PMID 26344197, 31536960]; RACK1 (BioGRID) [PMID 26344197]; RAD18 (BioGRID) [PMID 27377895]; RAF1 (BioGRID) [PMID 36244648]; RAN (BioGRID) [PMID 35831314]; RANBP9 (BioGRID) [PMID 34383978]; RAP1GDS1 (BioGRID) [PMID 22863883]; RARA (BioGRID) [PMID 22022577, 35831314]; RARB (BioGRID) [PMID 22022577]; RARS1 (BioGRID) [PMID 35831314]; RASA1 (IntAct/BioGRID) [PMID 31980649]; RBM39 (BioGRID) [PMID 28302793]; RBX1 (BioGRID) [PMID 30349055, 35831314]; RC3H1 (BioGRID) [PMID 30209976]; RC3H2 (BioGRID) [PMID 30209976]; RCHY1 (BioGRID) [PMID 34091597]; RD3L (IntAct/BioGRID) [PMID 30021884]; RECQL4 (BioGRID) [PMID 29229926].
HSPA9 interacts with REL (IntAct) [PMID 14743216]; RELA (IntAct) [PMID 14743216]; RELB (IntAct) [PMID 14743216]; REST (BioGRID) [PMID 27976729]; RHOB (BioGRID) [PMID 34079125]; RHOG (BioGRID) [PMID 31871319]; RIN3 (IntAct/BioGRID) [PMID 32552912]; RIOK1 (BioGRID) [PMID 21081503]; RIPK1 (IntAct) [PMID 14743216]; RIPK3 (IntAct) [PMID 14743216]; RNF113A (BioGRID) [PMID 35819319]; RNF146 (BioGRID) [PMID 21825151]; RNF31 (BioGRID) [PMID 27545878]; RNF38 (BioGRID) [PMID 35568845]; RNF4 (BioGRID) [PMID 29180619]; RNF43 (BioGRID) [PMID 35676246]; RNF8 (BioGRID) [PMID 35831895]; RNH1 (IntAct) [PMID 21276451]; RO60 (BioGRID) [PMID 35831314]; RPN1 (IntAct) [PMID 28877994]; RPRD1B (IntAct) [PMID 28877994]; RPS10 (BioGRID) [PMID 35831314]; RPS6KA3 (IntAct/BioGRID) [PMID 31980649]; RPS6KB2 (BioGRID) [PMID 25324306]; RPSA (IntAct) [PMID 28877994].
HSPA9 interacts with RPUSD4 (BioGRID) [PMID 32877691]; RRBP1 (IntAct) [PMID 28877994]; RRM1 (BioGRID) [PMID 35831314]; RRP1B (IntAct) [PMID 20926688]; RSPRY1 (IntAct) [PMID 28877994]; RUFY1 (BioGRID) [PMID 36282215]; RUNX1 (BioGRID) [PMID 28533407]; RXRA (BioGRID) [PMID 22022577]; S100A2 (BioGRID) [PMID 35831314]; SAFB (IntAct) [PMID 28877994]; SART1 (BioGRID) [PMID 35831314]; SCCPDH (BioGRID) [PMID 31536960]; SCPEP1 (BioGRID) [PMID 35831314]; SDC4 (IntAct) [PMID 28877994]; SDHA (IntAct/BioGRID) [PMID 24983503, 26344197, 35831314]; SDHAF1 (IntAct) [PMID 26749241]; SDHAF2 (IntAct/BioGRID) [PMID 26496610]; SDHB (IntAct) [PMID 24606901, 24983503, 26749241]; SDHC (IntAct) [PMID 24983503]; SDHD (IntAct) [PMID 24983503]; SEC13 (IntAct) [PMID 28877994]; SEC23A (IntAct) [PMID 28877994]; SEC23B (IntAct) [PMID 28877994]; SEC24C (IntAct) [PMID 28877994]; SEH1L (IntAct) [PMID 28877994].
HSPA9 interacts with SEMA7A (IntAct) [PMID 28877994]; SEPHS1 (IntAct) [PMID 28877994]; SEPTIN2 (IntAct) [PMID 28877994]; SEPTIN7 (IntAct) [PMID 28877994]; SERPINH1 (IntAct) [PMID 28877994]; SET (IntAct/HPRD) [PMID 16212417, 28877994]; SETD1A (IntAct) [PMID 28877994]; SF1 (IntAct) [PMID 28877994]; SFPQ (IntAct) [PMID 28877994]; SFXN1 (BioGRID) [PMID 34079125]; SGF29 (IntAct) [PMID 28877994]; SGTA (IntAct) [PMID 28877994]; SH3GL1 (IntAct) [PMID 28877994]; SH3KBP1 (IntAct/BioGRID) [PMID 28877994, 31980649]; SHC1 (IntAct/BioGRID) [PMID 19380743, 31980649]; SHKBP1 (IntAct) [PMID 28877994]; SHMT2 (BioGRID) [PMID 22658674, 33957083]; SHPRH (IntAct/BioGRID) [PMID 30021884]; SIL1 (IntAct) [PMID 31258504]; SIPA1L3 (IntAct) [PMID 28877994]; SIRPA (BioGRID) [PMID 19299420]; SIRT1 (BioGRID) [PMID 19343720]; SIRT3 (IntAct/BioGRID) [PMID 19343720]; SIRT7 (BioGRID) [PMID 22586326]; SIX1 (BioGRID) [PMID 34079090].
HSPA9 interacts with SKI (BioGRID) [PMID 25670202]; SLAIN1 (IntAct/BioGRID) [PMID 28514442, 33961781]; SLBP (IntAct) [PMID 28877994]; SLC25A5 (IntAct) [PMID 24983503]; SLC30A9 (BioGRID) [PMID 33957083]; SLFN11 (BioGRID) [PMID 33536335]; SLIRP (IntAct) [PMID 28892042]; SLK (IntAct/BioGRID) [PMID 30021884]; SMN1 (IntAct) [PMID 28877994]; SMN2 (IntAct) [PMID 28877994]; SMTN (IntAct) [PMID 28877994]; SMURF1 (BioGRID) [PMID 23184937]; SNAI1 (BioGRID) [PMID 29331416]; SNCA (IntAct/BioGRID) [PMID 31980649]; SNRNP70 (IntAct) [PMID 28877994]; SNW1 (IntAct) [PMID 28877994]; SNX9 (IntAct) [PMID 28877994]; SOD1 (BioGRID) [PMID 26344197]; SOHLH1 (BioGRID) [PMID 33961781]; SORBS1 (IntAct) [PMID 28877994]; SORBS2 (IntAct) [PMID 28877994]; SOX2 (BioGRID) [PMID 21280222]; SP1 (BioGRID) [PMID 22266860]; SP6 (BioGRID) [PMID 33961781]; SPART (IntAct/BioGRID) [PMID 19765186].
HSPA9 interacts with SPINK7 (BioGRID) [PMID 33961781]; SPINT1 (IntAct) [PMID 28877994]; SPOP (BioGRID) [PMID 32905556]; SPRTN (BioGRID) [PMID 23254330, 33567341]; SPTAN1 (IntAct) [PMID 28877994]; SPTBN1 (IntAct) [PMID 28877994]; SQSTM1 (IntAct) [PMID 28877994]; SRC (IntAct/BioGRID) [PMID 28877994, 31980649, 36736316]; SRRM2 (IntAct) [PMID 28877994]; SRRT (IntAct) [PMID 28877994]; SSBP1 (BioGRID) [PMID 35831314]; SSR1 (IntAct) [PMID 28877994]; STAU1 (BioGRID) [PMID 23125841, 30948266]; STIP1 (BioGRID) [PMID 33239621]; STK4 (IntAct) [PMID 23386615]; STMN1 (BioGRID) [PMID 26344197]; STOML2 (IntAct/BioGRID) [PMID 28877994, 31536960]; STON2 (IntAct) [PMID 28877994]; STUB1 (BioGRID) [PMID 30107089]; SUMO2 (BioGRID) [PMID 19394292]; SUPT6H (BioGRID) [PMID 19299420]; TAB1 (IntAct) [PMID 14743216]; TAB2 (IntAct) [PMID 14743216]; TACC2 (BioGRID) [PMID 35831314]; TAF1 (BIND) [PMID 12808131].
HSPA9 interacts with TANK (IntAct) [PMID 14743216]; TBK1 (IntAct) [PMID 14743216]; TBPL1 (BioGRID) [PMID 17643375]; TBRG4 (BioGRID) [PMID 32877691]; TEC (BioGRID) [PMID 36736316]; TEFM (BioGRID) [PMID 32877691]; TESMIN (BioGRID) [PMID 33961781]; TET2 (BioGRID) [PMID 29735542]; TFB1M (IntAct) [PMID 28892042]; TFCP2 (BioGRID) [PMID 31501420]; TFG (HPRD) [PMID 16212417]; TGFB1 (BioGRID) [PMID 27684187]; TGM2 (BioGRID/HPRD) [PMID 16212417, 30590033]; TIMM44 (BioGRID) [PMID 12677068, 26344197, 33957083, 35831314]; TKT (BioGRID) [PMID 26344197]; TMEM41B (BioGRID) [PMID 30352685]; TNFAIP8 (BioGRID) [PMID 22863883]; TNFRSF1A (IntAct) [PMID 14743216]; TNFRSF1B (IntAct) [PMID 14743216]; TNK2 (BioGRID) [PMID 28739485]; TP53 (IntAct/BioGRID/HPRD) [PMID 11900485, 17184779, 20153329, 22340593, 22366412, 22726440 and 3 more]; TP73 (IntAct/BioGRID) [PMID 22340593]; TPM3 (BioGRID) [PMID 35831314]; TPT1 (IntAct) [PMID 27607350]; TRAF1 (IntAct) [PMID 14743216].
HSPA9 interacts with TRAF2 (IntAct) [PMID 14743216]; TRAF3IP1 (IntAct/BioGRID) [PMID 20391533]; TRAF6 (IntAct) [PMID 14743216]; TRAP1 (IntAct/BioGRID) [PMID 30021884, 34079125]; TRIM23 (BioGRID) [PMID 35844135]; TRIM31 (BioGRID) [PMID 34650049]; TRIM37 (BioGRID) [PMID 33194618]; TRIM6 (BioGRID) [PMID 31992359]; TRIM67 (BioGRID) [PMID 36215168]; TRIP6 (BioGRID) [PMID 35831314]; TRIR (BioGRID) [PMID 35831314]; TRMT10C (BioGRID) [PMID 33957083]; TSFM (BioGRID) [PMID 32877691]; TUBA1A (IntAct) [PMID 27291054]; TUBB3 (IntAct) [PMID 27291054]; TUBG1 (BioGRID) [PMID 23443559]; TUBGCP2 (BioGRID) [PMID 23443559]; TUBGCP4 (BioGRID) [PMID 23443559]; TUFM (IntAct) [PMID 24983503]; TXNRD1 (BioGRID) [PMID 35831314]; U2AF2 (BioGRID) [PMID 26641092]; UBE2M (BioGRID) [PMID 28581483]; UBL4A (BioGRID) [PMID 23246001]; UBQLN2 (BioGRID) [PMID 30442662]; UBXN2A (BioGRID) [PMID 26634371].
HSPA9 interacts with UFL1 (BioGRID) [PMID 32807901]; UNK (BioGRID) [PMID 25737280]; UQCRFS1 (IntAct/BioGRID) [PMID 28380382]; USP1 (BioGRID) [PMID 34079090]; USP10 (BioGRID) [PMID 32382008]; USP11 (BioGRID) [PMID 33567341]; USP15 (BioGRID) [PMID 31952546]; USP7 (BioGRID) [PMID 36243803]; VARS2 (BioGRID) [PMID 33957083]; VCAM1 (IntAct/BioGRID) [PMID 19738201, 22623428]; VCL (BioGRID) [PMID 22863883]; VCPKMT (BioGRID) [PMID 23349634]; VDAC1 (BIND/IntAct) [PMID 12009301, 24947355]; VIRMA (BioGRID) [PMID 29507755]; VRK1 (BioGRID) [PMID 28927264]; WARS1 (BioGRID) [PMID 35831314]; WDR5 (BioGRID) [PMID 33022573]; WDR76 (BioGRID) [PMID 31353912]; WTAP (IntAct/BioGRID) [PMID 29507755]; XPO1 (BioGRID) [PMID 21988832]; XRCC5 (HPRD) [PMID 16212417]; YAP1 (BioGRID) [PMID 31501420]; YARS2 (IntAct) [PMID 28892042]; YBX1 (IntAct/BioGRID) [PMID 28892042, 35831314]; YES1 (BioGRID) [PMID 36736316].
HSPA9 interacts with YKT6 (IntAct/BioGRID) [PMID 25416956]; YWHAG (IntAct/BioGRID/HPRD) [PMID 15324660]; YWHAZ (IntAct) [PMID 15161933]; ZBTB18 (IntAct/BioGRID) [PMID 35800763, 36414381]; ZC2HC1C (BioGRID) [PMID 33961781]; ZC3H18 (BioGRID) [PMID 29298432]; ZEB1 (BioGRID) [PMID 34462429]; ZFP36L1 (IntAct) [PMID 36931259]; ZFP36L2 (BioGRID) [PMID 29449217]; ZNF414 (BioGRID) [PMID 33961781]; ZNF598 (BioGRID) [PMID 28685749]; ZRANB1 (BioGRID) [PMID 35944360]; ZSWIM7 (BioGRID) [PMID 21965664].
HSPA9 is in a complex with AFG3L2 (CORUM) [PMID 17331979]; ATP5MG (CORUM) [PMID 17331979]; DNAJC15 (IntAct) [PMID 10339406, 14681455, 32074073]; DNAJC19 (IntAct) [PMID 10339406, 14681455, 32074073]; FXN (CORUM) [PMID 17331979]; GRPEL1 (IntAct/CORUM) [PMID 10339406, 14681455, 28848044, 32074073]; GRPEL2 (IntAct/CORUM) [PMID 10339406, 14681455, 28848044, 32074073]; HSPD1 (CORUM) [PMID 17331979]; LYRM4 (CORUM) [PMID 17331979]; PAM16 (IntAct) [PMID 10339406, 14681455, 32074073]; ROMO1 (IntAct) [PMID 10339406, 14681455, 32074073]; SDHA (CORUM) [PMID 17331979]; TIMM17A (IntAct) [PMID 10339406, 14681455, 32074073]; TIMM17B (IntAct) [PMID 10339406, 14681455, 32074073]; TIMM21 (IntAct) [PMID 10339406, 14681455, 32074073]; TIMM23 (IntAct) [PMID 10339406, 14681455, 32074073]; TIMM44 (IntAct/CORUM) [PMID 10339406, 14681455, 28848044, 32074073]; TIMM50 (IntAct) [PMID 10339406, 14681455, 32074073].